# Coronary Restenosis

Organism: Homo sapiens
Source: Harmonizome dataset DisGeNET Gene-Disease Associations
Set type: disease
Association: gene-disease associations curated from genetic association studies
Measurement: genetic association by data aggregation from genome-wide association and other genetic association studies

Genes (16):
- ACE (angiotensin I converting enzyme)
- ADIPOQ (adiponectin, C1Q and collagen domain containing)
- CDH13 (cadherin 13)
- CETP (cholesteryl ester transfer protein)
- LOX (lysyl oxidase)
- MAPK1 (mitogen-activated protein kinase 1)
- MMP2 (matrix metallopeptidase 2)
- MMP3 (matrix metallopeptidase 3)
- MMP7 (matrix metallopeptidase 7)
- MTHFR (methylenetetrahydrofolate reductase)
- MYC (MYC proto-oncogene, bHLH transcription factor)
- NPY5R (neuropeptide Y receptor Y5)
- PARVB (parvin beta)
- TLR2 (toll like receptor 2)
- TNF (tumor necrosis factor)
- TP53 (tumor protein p53)

Link: https://www.disgenet.org/browser/0/1/0/C0948480
